eosinophil degranulation
Bos taurus, Gene Ontology annotations

The regulated exocytosis of secretory granules containing preformed mediators such as major basic protein, eosinophil peroxidase, and eosinophil cationic protein by an eosinophil.

Identifier: GO:0043308
Synonyms: eosinophil granule exocytosis
Parent terms: is a leukocyte degranulation; part of eosinophil activation involved in immune response; part of eosinophil mediated immunity
Aspect: biological process
Evidence codes: ISS sequence or structural similarity

Genes annotated directly (2):
- CCL3 (chemokine (C-C motif) ligand 3): involved in, ISS
- VAMP7 (vesicle associated membrane protein 7): involved in, ISS PMID:14993220
